Organism: Candida albicans SC5314
Source: Gene Ontology annotations
Aspect: biological process
Evidence codes: IBA biological aspect of ancestor; IEA electronic annotation

Genes annotated directly (2):
- HOS2 (histone deacetylase): acts upstream of or within, IEA | involved in, IBA
- HDA1 (histone deacetylase): acts upstream of or within, IEA | involved in, IBA

Genes annotated directly: acts upstream of or within, IEA (4):
BRE1, HST1, RAD6, RPD31

Further genes annotated to more specific terms (47):
- STH1
- SNF2 (SWI/SNF catalytic subunit)
- BDF1 (chromatin-binding protein)
- YDJ1 (type I HSP40 co-chaperone)
- HTA3 (histone H2AZ)
- RTT109 (H3 histone acetyltransferase)
- HOS1 (histone deacetylase)
- HTA1 (Hta1p)
- HHT1 (Hht1p)
- DOT1 (histone methyltransferase)
- POL2 (DNA polymerase epsilon catalytic subunit)
- SFH1
- ASH2 (Ash2p)
- CAALFM_C602430WA (uncharacterized protein)
- CAALFM_C103360WA (chromatin-remodeling ATPase)
- CGA1
- SAS3 (Sas3p)
- CAALFM_C105750CA (uncharacterized protein)
- CAALFM_C602310WA (deubiquitination module subunit)
- CDC68 (chromatin-remodeling protein)
- RRP6 (exosome nuclease subunit)
- SET5
- ISW2 (DNA translocase)
- CAALFM_C208630CA (uncharacterized protein)
- CAALFM_C302760CA (uncharacterized protein)
- HTA2 (histone H2A)
- CAALFM_C107340WA (chromatin-remodeling ATPase)
- DPB4 (DNA polymerase epsilon noncatalytic subunit)
- CAALFM_C502780WA (uncharacterized protein)
- HHT2 (histone)
- SIR2 (Sir2p)
- GCN5 (histone acetyltransferase)
- CAALFM_C301310WA (putative ATPase)
- HST2 (histone deacetylase)
- RPD3 (Rpd3p)
- POB3 (FACT complex subunit)
- CAALFM_C504640CA (uncharacterized protein)
- HSP90 (Hsp90 family chaperone)
- FUN30
- CAALFM_C101590CA (DNA-directed RNA polymerase II subunit RPB2)
- HST3 (NAD-dependent histone deacetylase)
- CSM1
- RRP8 (25S rRNA (adenine645-N1)-methyltransferase)
- SIN3 (transcriptional regulator)
- CAALFM_C700070CA (uncharacterized protein)
- CSE4 (centromeric DNA-binding histone H3-like protein)
- HHT21 (Hht21p)

GO term: epigenetic regulation of gene expression
A process that modulates the frequency, rate or extent of gene expression through chromatin remodeling either by modifying higher order chromatin fiber structure, nucleosomal histones, or cytosine methylation of DNA. Once established, this regulation may be maintained over many cell divisions. It can also be heritable in the absence of the instigating signal.
Identifier: GO:0040029
Synonyms: regulation of gene expression, epigenetic
Parent terms: is a chromatin remodeling; is a regulation of gene expression
Child terms with annotated genes: negative regulation of gene expression, epigenetic (47); positive regulation of gene expression, epigenetic (3)
